# pseudouridine synthesis

Organism: Candida albicans SC5314
Source: Gene Ontology annotations
Aspect: biological process
Evidence codes: IBA biological aspect of ancestor; IEA electronic annotation; IMP mutant phenotype

The intramolecular conversion of uridine to pseudouridine within an RNA molecule.

Genes annotated directly (2):
- PUS7 (pseudouridine synthase): acts upstream of or within, IEA | involved in, IBA
- GAR1 (H/ACA snoRNP pseudouridylase subunit): acts upstream of or within, IMP PMID:41105619; IEA

Genes annotated directly: acts upstream of or within, IEA (8):
- CAALFM_C107570CA (uncharacterized protein)
- CAALFM_C110620WA (pseudouridine synthase)
- CAALFM_C501610WA (pseudouridine synthase)
- CAALFM_C602350CA (pseudouridine synthase)
- CAALFM_CR04110WA (RNA-binding snoRNP assembly protein)
- NOP10 (snoRNP complex protein)
- PUS4 (pseudouridine synthase)
- RIB2

Further genes annotated to more specific terms (2):
- NHP2 (snoRNA-binding protein)
- CAALFM_C406950WA (pseudouridine synthase)

Identifier: GO:0001522
Synonyms: pseudouridylation
Parent terms: is a RNA modification
Child terms with annotated genes: rRNA pseudouridine synthesis (7); tRNA pseudouridine synthesis (2); snRNA pseudouridine synthesis (3); mRNA pseudouridine synthesis (4)
